Organism: Homo sapiens
Source: miEAA, GO Annotations indirect mature

microRNAs (350):
hsa-let-7a-5p, hsa-let-7b-3p, hsa-let-7b-5p, hsa-let-7c-5p, hsa-let-7d-5p, hsa-let-7e-5p, hsa-let-7f-5p, hsa-let-7g-5p, hsa-let-7i-5p, hsa-miR-1-3p, hsa-miR-101-3p, hsa-miR-103a-3p, hsa-miR-106b-5p, hsa-miR-10a-5p, hsa-miR-1180-5p, hsa-miR-1182, hsa-miR-1207-5p, hsa-miR-122-5p, hsa-miR-1227-3p, hsa-miR-1228-3p, hsa-miR-124-3p, hsa-miR-1252-3p, hsa-miR-1256, hsa-miR-125a-5p, hsa-miR-125b-1-3p,
hsa-miR-125b-5p, hsa-miR-126-3p, hsa-miR-126-5p, hsa-miR-1273h-5p, hsa-miR-128-3p, hsa-miR-1289, hsa-miR-1304-5p, hsa-miR-1321, hsa-miR-135a-5p, hsa-miR-138-5p, hsa-miR-140-5p, hsa-miR-1468-3p, hsa-miR-148b-3p, hsa-miR-149-3p, hsa-miR-155-5p, hsa-miR-16-5p, hsa-miR-17-3p, hsa-miR-17-5p, hsa-miR-1827, hsa-miR-183-5p, hsa-miR-18a-3p, hsa-miR-18a-5p, hsa-miR-1909-3p, hsa-miR-192-5p, hsa-miR-195-5p,
hsa-miR-196a-5p, hsa-miR-1972, hsa-miR-198, hsa-miR-199a-5p, hsa-miR-19a-3p, hsa-miR-19b-1-5p, hsa-miR-19b-3p, hsa-miR-204-5p, hsa-miR-20a-5p, hsa-miR-20b-5p, hsa-miR-21-5p, hsa-miR-214-5p, hsa-miR-215-5p, hsa-miR-216a-5p, hsa-miR-216b-3p, hsa-miR-218-5p, hsa-miR-221-3p, hsa-miR-222-3p, hsa-miR-224-5p, hsa-miR-2278, hsa-miR-2392, hsa-miR-23a-3p, hsa-miR-24-3p, hsa-miR-26a-1-3p, hsa-miR-26b-5p,
hsa-miR-296-5p, hsa-miR-29a-3p, hsa-miR-29b-3p, hsa-miR-29c-3p, hsa-miR-302c-5p, hsa-miR-3065-5p, hsa-miR-30a-5p, hsa-miR-30b-3p, hsa-miR-30b-5p, hsa-miR-30c-1-3p, hsa-miR-30c-2-3p, hsa-miR-30c-5p, hsa-miR-30d-5p, hsa-miR-30e-5p, hsa-miR-31-5p, hsa-miR-3117-5p, hsa-miR-3122, hsa-miR-3125, hsa-miR-3150a-5p, hsa-miR-3150b-5p, hsa-miR-3155a, hsa-miR-3155b, hsa-miR-3160-5p, hsa-miR-3162-3p, hsa-miR-3165,
hsa-miR-3177-5p, hsa-miR-3178, hsa-miR-3184-3p, hsa-miR-3192-5p, hsa-miR-3198, hsa-miR-32-5p, hsa-miR-329-3p, hsa-miR-331-3p, hsa-miR-335-5p, hsa-miR-33a-5p, hsa-miR-34a-5p, hsa-miR-34b-3p, hsa-miR-3614-5p, hsa-miR-362-3p, hsa-miR-362-5p, hsa-miR-3620-3p, hsa-miR-363-3p, hsa-miR-363-5p, hsa-miR-3646, hsa-miR-3652, hsa-miR-3680-3p, hsa-miR-3682-5p, hsa-miR-3686, hsa-miR-3689a-3p, hsa-miR-3689b-3p,
hsa-miR-3689c, hsa-miR-3691-3p, hsa-miR-373-3p, hsa-miR-374a-5p, hsa-miR-375-3p, hsa-miR-376a-3p, hsa-miR-376b-3p, hsa-miR-382-5p, hsa-miR-383-3p, hsa-miR-3909, hsa-miR-3913-5p, hsa-miR-3916, hsa-miR-3927-3p, hsa-miR-3928-3p, hsa-miR-3929, hsa-miR-3934-3p, hsa-miR-3941, hsa-miR-421, hsa-miR-4252, hsa-miR-4270, hsa-miR-4287, hsa-miR-4294, hsa-miR-4299, hsa-miR-4309, hsa-miR-4311,
hsa-miR-4430, hsa-miR-4441, hsa-miR-4451, hsa-miR-4458, hsa-miR-4469, hsa-miR-4478, hsa-miR-448, hsa-miR-4495, hsa-miR-449a, hsa-miR-4500, hsa-miR-4505, hsa-miR-450a-1-3p, hsa-miR-451a, hsa-miR-451b, hsa-miR-4520-5p, hsa-miR-4524a-3p, hsa-miR-4537, hsa-miR-455-3p, hsa-miR-4649-3p, hsa-miR-4650-5p, hsa-miR-4652-3p, hsa-miR-4666a-5p, hsa-miR-4666b, hsa-miR-4685-3p, hsa-miR-4704-3p,
hsa-miR-4710, hsa-miR-4711-5p, hsa-miR-4722-5p, hsa-miR-4723-5p, hsa-miR-4724-5p, hsa-miR-4728-5p, hsa-miR-4732-5p, hsa-miR-4739, hsa-miR-4742-3p, hsa-miR-4743-3p, hsa-miR-4756-5p, hsa-miR-4763-3p, hsa-miR-4768-3p, hsa-miR-4775, hsa-miR-4793-3p, hsa-miR-4793-5p, hsa-miR-4799-5p, hsa-miR-4802-3p, hsa-miR-484, hsa-miR-485-5p, hsa-miR-490-3p, hsa-miR-490-5p, hsa-miR-493-3p, hsa-miR-494-3p, hsa-miR-495-3p,
hsa-miR-5000-5p, hsa-miR-500b-5p, hsa-miR-5011-3p, hsa-miR-503-5p, hsa-miR-505-3p, hsa-miR-506-3p, hsa-miR-508-5p, hsa-miR-514a-3p, hsa-miR-514b-3p, hsa-miR-516b-5p, hsa-miR-5196-3p, hsa-miR-5197-3p, hsa-miR-519d-3p, hsa-miR-520a-5p, hsa-miR-525-5p, hsa-miR-543, hsa-miR-548aj-5p, hsa-miR-548as-3p, hsa-miR-548aw, hsa-miR-548f-5p, hsa-miR-548g-5p, hsa-miR-548n, hsa-miR-548x-5p, hsa-miR-552-5p, hsa-miR-562,
hsa-miR-568, hsa-miR-5682, hsa-miR-5688, hsa-miR-5692a, hsa-miR-5694, hsa-miR-5698, hsa-miR-574-5p, hsa-miR-576-3p, hsa-miR-5787, hsa-miR-582-5p, hsa-miR-590-3p, hsa-miR-603, hsa-miR-6076, hsa-miR-6077, hsa-miR-6124, hsa-miR-627-3p, hsa-miR-630, hsa-miR-633, hsa-miR-635, hsa-miR-6499-3p, hsa-miR-6499-5p, hsa-miR-6500-3p, hsa-miR-651-3p, hsa-miR-6510-5p, hsa-miR-6512-3p,
hsa-miR-6513-5p, hsa-miR-6514-3p, hsa-miR-6516-5p, hsa-miR-655-3p, hsa-miR-659-3p, hsa-miR-665, hsa-miR-6720-5p, hsa-miR-6722-3p, hsa-miR-6731-5p, hsa-miR-6734-3p, hsa-miR-6735-3p, hsa-miR-6745, hsa-miR-6746-5p, hsa-miR-6748-3p, hsa-miR-6749-3p, hsa-miR-6751-5p, hsa-miR-6752-3p, hsa-miR-6752-5p, hsa-miR-6754-5p, hsa-miR-6757-5p, hsa-miR-6758-5p, hsa-miR-6765-5p, hsa-miR-6771-5p, hsa-miR-6774-5p, hsa-miR-6779-5p,
hsa-miR-6780a-3p, hsa-miR-6780a-5p, hsa-miR-6784-3p, hsa-miR-6785-5p, hsa-miR-6788-5p, hsa-miR-6795-3p, hsa-miR-6795-5p, hsa-miR-6797-3p, hsa-miR-6799-5p, hsa-miR-6801-3p, hsa-miR-6803-5p, hsa-miR-6804-5p, hsa-miR-6808-5p, hsa-miR-6810-3p, hsa-miR-6811-3p, hsa-miR-6825-5p, hsa-miR-6826-3p, hsa-miR-6831-5p, hsa-miR-6835-5p, hsa-miR-6842-3p, hsa-miR-6842-5p, hsa-miR-6849-3p, hsa-miR-6852-3p, hsa-miR-6853-5p, hsa-miR-6856-5p,
hsa-miR-6859-5p, hsa-miR-6862-3p, hsa-miR-6865-3p, hsa-miR-6867-3p, hsa-miR-6867-5p, hsa-miR-6870-5p, hsa-miR-6871-3p, hsa-miR-6873-5p, hsa-miR-6878-5p, hsa-miR-6881-3p, hsa-miR-6883-5p, hsa-miR-6884-5p, hsa-miR-6886-3p, hsa-miR-6887-3p, hsa-miR-6887-5p, hsa-miR-6892-3p, hsa-miR-6893-5p, hsa-miR-7106-5p, hsa-miR-7110-5p, hsa-miR-7111-3p, hsa-miR-7111-5p, hsa-miR-7113-3p, hsa-miR-7114-3p, hsa-miR-7152-3p, hsa-miR-7160-5p,
hsa-miR-744-3p, hsa-miR-744-5p, hsa-miR-766-3p, hsa-miR-767-5p, hsa-miR-7703, hsa-miR-7848-3p, hsa-miR-7851-3p, hsa-miR-7855-5p, hsa-miR-8055, hsa-miR-8080, hsa-miR-8085, hsa-miR-8485, hsa-miR-885-5p, hsa-miR-887-5p, hsa-miR-888-5p, hsa-miR-889-5p, hsa-miR-9-5p, hsa-miR-92a-3p, hsa-miR-92b-3p, hsa-miR-93-5p, hsa-miR-938, hsa-miR-940, hsa-miR-942-3p, hsa-miR-96-5p, hsa-miR-98-5p

microRNA set: response to tumor necrosis factor (GO:0034612)
